Organism: Homo sapiens
Source: miEAA, miRPathDB GO Biological process mature

microRNAs (4):
hsa-miR-130a-3p, hsa-miR-146a-5p, hsa-miR-146b-5p, hsa-miR-892b

microRNA set: MyD88-dependent toll-like receptor signaling pathway
